# import across plasma membrane

Organism: Homo sapiens
Source: Gene Ontology annotations
Aspect: biological process
Evidence codes: IDA direct assay; IMP mutant phenotype; ISS sequence or structural similarity

The directed movement of some substance from outside of a cell, across the plasma membrane and into the cytosol.

Genes annotated directly (4):
- SLC6A6 (solute carrier family 6 member 6): involved in, ISS
- TSPO2 (translocator protein 2): involved in, IDA (has input protoporphyrin; occurs in erythrocyte) PMID:27641616
- NHERF1 (NHERF family PDZ scaffold protein 1): involved in, ISS
- SLC39A14 (solute carrier family 39 member 14): involved in, IMP PMID:31028174

Further genes annotated to more specific terms (185):
ABCC8, ABCC9, ACACB, ACE2, AQP8, ASIC5, ATP12A, ATP1A1, ATP1A2, ATP1A3, ATP1A4, ATP1B1, ATP1B2, ATP1B3, ATP2B4, ATP4A, ATP4B, CACNA1A, CACNA1B, CACNA1C, CACNA1D, CACNA1E, CACNA1F, CACNA1G, CACNA1H,
CACNA1I, CACNA1S, CACNA2D1, CD36, CLTRN, CNGA3, CYBRD1, DHRS7C, FXYD1, FXYD2, FXYD3, FXYD4, FXYD5, FXYD6, FXYD7, HCN1, HCN2, HCN3, HCN4, HNF1A, KCNE2, KCNH2, KCNJ1, KCNJ10, KCNJ11,
KCNJ12, KCNJ13, KCNJ14, KCNJ15, KCNJ16, KCNJ18, KCNJ2, KCNJ3, KCNJ4, KCNJ5, KCNJ6, KCNJ8, KCNJ9, KCNK9, KCNQ1, LRP2, LRRC8A, LRRC8B, LRRC8C, LRRC8E, NALF1, NALF2, NTSR1, PDZK1IP1, RAB4B,
SCNN1A, SCNN1B, SCNN1D, SCNN1G, SHOC2, SLC12A2, SLC12A4, SLC12A6, SLC12A7, SLC15A1, SLC15A2, SLC15A3, SLC15A4, SLC16A2, SLC19A1, SLC1A1, SLC1A2, SLC1A3, SLC1A4, SLC1A5, SLC1A6, SLC22A2, SLC22A4, SLC24A1, SLC24A2,
SLC24A4, SLC27A1, SLC27A4, SLC28A1, SLC2A1, SLC2A10, SLC2A11, SLC2A14, SLC2A2, SLC2A3, SLC2A4, SLC2A5, SLC2A7, SLC2A9, SLC30A5, SLC30A8, SLC34A1, SLC36A1, SLC36A4, SLC38A1, SLC38A2, SLC38A3, SLC38A4, SLC38A5, SLC39A1,
SLC39A10, SLC39A11, SLC39A12, SLC39A2, SLC39A3, SLC39A4, SLC39A5, SLC39A6, SLC39A8, SLC3A2, SLC46A1, SLC46A2, SLC47A1, SLC5A1, SLC5A2, SLC5A3, SLC5A4, SLC5A6, SLC60A2, SLC6A1, SLC6A13, SLC6A14, SLC6A19, SLC6A20, SLC6A5,
SLC6A7, SLC6A9, SLC7A1, SLC7A10, SLC7A11, SLC7A2, SLC7A3, SLC7A4, SLC7A5, SLC7A6, SLC7A7, SLC7A8, SLC8A1, SLC8A3, SLC9A1, SLC9A2, SLC9A3, SLC9A4, SLC9A5, SLC9A6, SLC9A7, SLC9A9, SLC9C1, SLC9C2, TRARG1,
TRPM1, TRPM2, TRPM4, TRPV1, TRPV2, TRPV3, TRPV4, TRPV5, TRPV6, ZDHHC7

Identifier: GO:0098739
Parent terms: is a transmembrane transport; is a import into cell
Child terms with annotated genes: long-chain fatty acid import across plasma membrane (3); amino acid import across plasma membrane (40); carbohydrate import across plasma membrane (23); inorganic ion import across plasma membrane (111); oligopeptide import across plasma membrane (4); cyclic-GMP-AMP transmembrane import across plasma membrane (7); nucleoside import across plasma membrane (1); folate import across plasma membrane (3); myo-inositol import across plasma membrane (1); biotin import across plasma membrane (2)
